Organism: Caenorhabditis elegans
Source: Alliance of Genome Resources curated wild-type expression

Genes expressed here (47):
- apx-1 (Anterior pharynx in excess protein 1;Delta-like protein;EGF-like domain-containing protein): (Nematoda Life Stage, RNA in situ) PMID:8674418; (Nematoda Life Stage, immunohistochemistry) PMID:8674418
- B0495.7 (Putative endoplasmic reticulum metallopeptidase 1-A): (Nematoda Life Stage, RNA in situ) PMID:25875092
- bpl-1 (BPL/LPL catalytic domain-containing protein): (Nematoda Life Stage, RNA in situ) PMID:25875092
- chs-1 (Chitin synthase chs-1): (Nematoda Life Stage, RNA in situ) PMID:25875092
- cyb-3 (G2/mitotic-specific cyclin-B3): (2-cell embryo Ce, immunohistochemistry) PMID:32550359; (4-cell embryo Ce, immunohistochemistry) PMID:32550359
- dnc-1 (Dynactin subunit 1;Dynein associated protein domain-containing protein): (Nematoda Life Stage, immunohistochemistry) PMID:9778526
- ftt-2 (14-3-3 domain-containing protein;14-3-3-like protein 2): (Nematoda Life Stage, RNA in situ) PMID:9171285
- gld-1 (Female germline-specific tumor suppressor gld-1): (Nematoda Life Stage, RNA in situ) PMID:8948583
- gpa-16 (Guanine nucleotide-binding protein alpha-16 subunit): (Nematoda Life Stage, RNA in situ) PMID:12702662
- gpd-2 (Glyceraldehyde-3-phosphate dehydrogenase 2): (Nematoda Life Stage, RNA in situ) PMID:25875092
- hcp-1 (HoloCentric chromosome binding Protein): (Nematoda Life Stage, immunohistochemistry) PMID:10545493
- heri-1 (Chromo domain-containing protein): (Nematoda Life Stage, expression assay) PMID:30389807
- hlh-2 (Helix-loop-helix protein hlh-2): (Nematoda Life Stage, immunohistochemistry) PMID:9187144
- inx-3 (Innexin-3): (Nematoda Life Stage, immunohistochemistry) PMID:12679112
- klp-16 (Kinesin motor domain-containing protein): (Nematoda Life Stage, RNA in situ) PMID:10722848
- mes-3 (Polycomb protein mes-3): (Nematoda Life Stage, immunohistochemistry) PMID:11729149
- mex-1 (C3H1-type domain-containing protein): (Nematoda Life Stage, RNA in situ) PMID:9043088; (Nematoda Life Stage, immunohistochemistry) PMID:9043088
- mex-3 (Growth-regulating factor;K Homology domain-containing protein): (Nematoda Life Stage, immunohistochemistry) PMID:8861905; (Nematoda Life Stage, immunohistochemistry) PMID:9367437
- mip-1 (HTH OST-type domain-containing protein): (Nematoda Life Stage, expression assay) PMID:34223818
- mip-2 (HTH OST-type domain-containing protein): (Nematoda Life Stage, expression assay) PMID:34223818
- mrg-1 (Mortality factor related protein 1): (Nematoda Life Stage, immunohistochemistry) PMID:17215300
- neg-1 (Negative Effect on Gut development): (2-cell embryo Ce, in situ reporter) PMID:26096734; (4-cell embryo Ce, in situ reporter) PMID:26096734
- nhr-2 (Nuclear hormone receptor family member nhr-2): (Nematoda Life Stage, immunohistochemistry) PMID:9133437
- nos-3 (Nanos-type domain-containing protein): (Nematoda Life Stage, immunohistochemistry) PMID:10508609
- oma-1 (CCCH-type zinc finger protein oma-1): (Nematoda Life Stage, in situ reporter) PMID:12781695; (Nematoda Life Stage, immunohistochemistry) PMID:12781695
- oma-2 (CCCH-type zinc finger protein oma-2): (Nematoda Life Stage, immunohistochemistry) PMID:12781695
- ooc-5 (Torsin-like protein): (Nematoda Life Stage, immunohistochemistry) PMID:11714689
- pal-1 (Homeobox protein pal-1): (Nematoda Life Stage, RNA in situ) PMID:8861906
- par-1 (Serine/threonine-protein kinase par-1): (Nematoda Life Stage, immunohistochemistry) PMID:7758115
- par-2 (RING-type domain-containing protein): (Nematoda Life Stage, immunohistochemistry) PMID:11807031; (Nematoda Life Stage, immunohistochemistry) PMID:8898221
- par-3 (PDZ domain-containing protein;Partitioning defective protein 3): (Nematoda Life Stage, immunohistochemistry) PMID:11807031; (Nematoda Life Stage, immunohistochemistry) PMID:8521491
- par-6 (Partitioning defective protein 6): (Nematoda Life Stage, immunohistochemistry) PMID:11807031; (Nematoda Life Stage, immunohistochemistry) PMID:9834192
- pgl-3 (Guanyl-specific ribonuclease pgl-3): (Nematoda Life Stage, RNA in situ) PMID:25875092
- pie-1 (Pharynx and intestine in excess protein 1): (Nematoda Life Stage, in situ reporter) PMID:10983990; (Nematoda Life Stage, immunohistochemistry) PMID:9705228; 1 more
- plp-1 (Transcriptional activator plp-1): (Nematoda Life Stage, immunohistochemistry) PMID:19084000
- pos-1 (RNA-binding protein pos-1): (Nematoda Life Stage, RNA in situ) PMID:9834181; (Nematoda Life Stage, immunohistochemistry) PMID:9834181
- scc-1 (Sister chromatid cohesion protein 1): (Nematoda Life Stage, immunohistochemistry) PMID:12808038
- set-3 (SET domain-containing protein 3): (Nematoda Life Stage, RNA in situ) PMID:25875092
- skn-1 (BZIP domain-containing protein;Protein skinhead-1): (Nematoda Life Stage, immunohistochemistry) PMID:8348611
- sld-2 (Ribosome biogenesis protein NOP53): (Nematoda Life Stage, in situ reporter) PMID:33320862; (Nematoda Life Stage, immunohistochemistry) PMID:33320862
- spn-4 (RRM domain-containing protein): (Nematoda Life Stage, RNA in situ) PMID:12702662; (Nematoda Life Stage, immunohistochemistry) PMID:12702662
- sun-1 (Sun domain-containing protein 1): (Nematoda Life Stage, immunohistochemistry) PMID:15100407
- tres-1 (Treslin STD domain-containing protein): (Nematoda Life Stage, in situ reporter) PMID:33320862
- unc-59 (Septin): (Nematoda Life Stage, expression assay) PMID:32550451
- wago-4 (Argonaute protein wago-4): (Nematoda Life Stage, in situ reporter) PMID:29791857; (Nematoda Life Stage, expression assay) PMID:29769721
- wrm-1 (Armadillo repeat-containing protein wrm-1): (Nematoda Life Stage, in situ reporter) PMID:16077004
- znfx-1 (NFX1-type zinc finger-containing protein 1 homolog): (Nematoda Life Stage, expression assay) PMID:29769721

Structure: Psub1
embryonic founder cell
Identifier: WBbt:0006874
Parent terms: is a germline blastomere
